# Fibroblast, Lower dermis

Organism: Mus musculus
Source: CellMarker 2.0
Tissue: Lower dermis
Condition: normal

Marker genes (1):
- Mest (mesoderm specific transcript): experiment (PMID 31494092)

Cell Ontology: CL:0000057
Papers: CD49f high Defines a Distinct Skin Mesenchymal Stem Cell Population Capable of Hair Follicle Epithelial Cell Maintenance. The Journal of investigative dermatology 2019 (PMID 31494092)
